# mitochondrial NAD transmembrane transport

Organism: Saccharomyces cerevisiae S288C
Source: Gene Ontology annotations
Aspect: biological process
Evidence codes: IDA direct assay; IEA electronic annotation

The process in which NAD is transported across a mitochondrial membrane, into or out of the mitochondrion.

Genes annotated directly (2):
- YEA6 (NAD+ transporter): involved in, IDA PMID:32906142; IEA
- YIA6 (NAD+ transporter): involved in, IDA PMID:32906142; IEA

Identifier: GO:1990549
Parent terms: is a NAD transmembrane transport
